Organism: Homo sapiens
Source: miEAA, GO Annotations indirect mature

microRNAs (442):
hsa-let-7a-5p, hsa-let-7b-5p, hsa-let-7c-5p, hsa-let-7d-5p, hsa-let-7e-5p, hsa-let-7f-2-3p, hsa-let-7f-5p, hsa-let-7g-5p, hsa-let-7i-5p, hsa-miR-1-3p, hsa-miR-1-5p, hsa-miR-100-3p, hsa-miR-100-5p, hsa-miR-101-3p, hsa-miR-103a-2-5p, hsa-miR-106a-5p, hsa-miR-106b-5p, hsa-miR-10a-5p, hsa-miR-10b-5p, hsa-miR-1180-3p, hsa-miR-1184, hsa-miR-1185-1-3p, hsa-miR-1185-2-3p, hsa-miR-1197, hsa-miR-1200,
hsa-miR-122-5p, hsa-miR-1227-3p, hsa-miR-1233-5p, hsa-miR-124-3p, hsa-miR-1249-5p, hsa-miR-1253, hsa-miR-1257, hsa-miR-1258, hsa-miR-125b-1-3p, hsa-miR-126-3p, hsa-miR-1273h-5p, hsa-miR-1275, hsa-miR-1276, hsa-miR-1277-5p, hsa-miR-128-3p, hsa-miR-129-5p, hsa-miR-1298-5p, hsa-miR-1301-3p, hsa-miR-1304-3p, hsa-miR-1305, hsa-miR-130a-3p, hsa-miR-130b-3p, hsa-miR-132-3p, hsa-miR-133a-3p, hsa-miR-1343-5p,
hsa-miR-135a-5p, hsa-miR-135b-5p, hsa-miR-140-5p, hsa-miR-142-5p, hsa-miR-143-3p, hsa-miR-145-5p, hsa-miR-147a, hsa-miR-148b-3p, hsa-miR-149-3p, hsa-miR-149-5p, hsa-miR-153-3p, hsa-miR-155-3p, hsa-miR-155-5p, hsa-miR-1587, hsa-miR-16-1-3p, hsa-miR-16-5p, hsa-miR-17-5p, hsa-miR-181a-5p, hsa-miR-181b-5p, hsa-miR-181c-5p, hsa-miR-181d-5p, hsa-miR-1827, hsa-miR-185-5p, hsa-miR-18a-5p, hsa-miR-190a-3p,
hsa-miR-1910-3p, hsa-miR-192-5p, hsa-miR-193a-3p, hsa-miR-193b-3p, hsa-miR-196a-5p, hsa-miR-196b-5p, hsa-miR-19a-3p, hsa-miR-19b-3p, hsa-miR-200b-3p, hsa-miR-200c-3p, hsa-miR-202-5p, hsa-miR-203a-3p, hsa-miR-204-5p, hsa-miR-20a-5p, hsa-miR-20b-5p, hsa-miR-21-5p, hsa-miR-211-5p, hsa-miR-212-3p, hsa-miR-214-3p, hsa-miR-215-5p, hsa-miR-216a-5p, hsa-miR-217-5p, hsa-miR-223-3p, hsa-miR-223-5p, hsa-miR-2278,
hsa-miR-2392, hsa-miR-23a-3p, hsa-miR-23b-5p, hsa-miR-2467-3p, hsa-miR-2467-5p, hsa-miR-25-3p, hsa-miR-2682-5p, hsa-miR-26a-1-3p, hsa-miR-26a-5p, hsa-miR-26b-5p, hsa-miR-27a-3p, hsa-miR-27b-3p, hsa-miR-297, hsa-miR-29a-3p, hsa-miR-29b-1-5p, hsa-miR-29b-2-5p, hsa-miR-29b-3p, hsa-miR-29c-3p, hsa-miR-301a-3p, hsa-miR-301b-3p, hsa-miR-302b-3p, hsa-miR-302b-5p, hsa-miR-302c-3p, hsa-miR-302d-3p, hsa-miR-302d-5p,
hsa-miR-3065-5p, hsa-miR-30b-3p, hsa-miR-30c-1-3p, hsa-miR-30c-2-3p, hsa-miR-31-3p, hsa-miR-3117-3p, hsa-miR-3121-5p, hsa-miR-3122, hsa-miR-3145-5p, hsa-miR-3150b-3p, hsa-miR-3152-5p, hsa-miR-3161, hsa-miR-3169, hsa-miR-3190-5p, hsa-miR-3194-3p, hsa-miR-32-3p, hsa-miR-32-5p, hsa-miR-3200-5p, hsa-miR-320a-3p, hsa-miR-324-5p, hsa-miR-335-3p, hsa-miR-335-5p, hsa-miR-339-5p, hsa-miR-33a-3p, hsa-miR-34a-5p,
hsa-miR-34b-5p, hsa-miR-34c-5p, hsa-miR-3529-3p, hsa-miR-3605-5p, hsa-miR-3606-3p, hsa-miR-3609, hsa-miR-361-5p, hsa-miR-3613-3p, hsa-miR-3615, hsa-miR-3619-3p, hsa-miR-3620-3p, hsa-miR-3620-5p, hsa-miR-363-5p, hsa-miR-365a-3p, hsa-miR-3665, hsa-miR-3666, hsa-miR-3685, hsa-miR-3689a-3p, hsa-miR-3689b-3p, hsa-miR-3689c, hsa-miR-370-3p, hsa-miR-371b-5p, hsa-miR-372-3p, hsa-miR-373-3p, hsa-miR-373-5p,
hsa-miR-377-5p, hsa-miR-383-3p, hsa-miR-383-5p, hsa-miR-384, hsa-miR-3911, hsa-miR-3913-5p, hsa-miR-3919, hsa-miR-3924, hsa-miR-3927-3p, hsa-miR-3929, hsa-miR-3938, hsa-miR-3942-3p, hsa-miR-3978, hsa-miR-409-3p, hsa-miR-412-3p, hsa-miR-421, hsa-miR-4251, hsa-miR-4257, hsa-miR-4271, hsa-miR-4284, hsa-miR-4289, hsa-miR-429, hsa-miR-4295, hsa-miR-4306, hsa-miR-4316,
hsa-miR-4324, hsa-miR-4418, hsa-miR-4424, hsa-miR-4433b-3p, hsa-miR-4435, hsa-miR-4438, hsa-miR-4451, hsa-miR-4455, hsa-miR-4458, hsa-miR-4468, hsa-miR-4478, hsa-miR-4492, hsa-miR-4498, hsa-miR-449a, hsa-miR-449b-5p, hsa-miR-449c-5p, hsa-miR-4500, hsa-miR-4501, hsa-miR-450a-1-3p, hsa-miR-4517, hsa-miR-452-5p, hsa-miR-4524a-3p, hsa-miR-4525, hsa-miR-4533, hsa-miR-454-3p,
hsa-miR-455-3p, hsa-miR-4644, hsa-miR-4645-3p, hsa-miR-4649-3p, hsa-miR-4653-3p, hsa-miR-4656, hsa-miR-4660, hsa-miR-4665-5p, hsa-miR-4668-5p, hsa-miR-4675, hsa-miR-4676-3p, hsa-miR-4693-5p, hsa-miR-4698, hsa-miR-4699-5p, hsa-miR-4716-5p, hsa-miR-4717-5p, hsa-miR-4720-5p, hsa-miR-4723-5p, hsa-miR-4725-3p, hsa-miR-4728-5p, hsa-miR-4732-5p, hsa-miR-4736, hsa-miR-4741, hsa-miR-4747-5p, hsa-miR-4753-5p,
hsa-miR-4755-5p, hsa-miR-4759, hsa-miR-4761-5p, hsa-miR-4772-3p, hsa-miR-4774-3p, hsa-miR-4775, hsa-miR-4776-5p, hsa-miR-4779, hsa-miR-4781-5p, hsa-miR-4784, hsa-miR-4786-3p, hsa-miR-4793-3p, hsa-miR-4796-3p, hsa-miR-4800-5p, hsa-miR-4803, hsa-miR-484, hsa-miR-485-3p, hsa-miR-488-3p, hsa-miR-490-5p, hsa-miR-493-5p, hsa-miR-495-3p, hsa-miR-499a-3p, hsa-miR-5001-5p, hsa-miR-5002-5p, hsa-miR-5006-3p,
hsa-miR-5008-5p, hsa-miR-5010-5p, hsa-miR-5011-5p, hsa-miR-503-5p, hsa-miR-5047, hsa-miR-505-3p, hsa-miR-508-5p, hsa-miR-509-3-5p, hsa-miR-509-5p, hsa-miR-5091, hsa-miR-510-3p, hsa-miR-511-3p, hsa-miR-513a-3p, hsa-miR-513c-3p, hsa-miR-515-5p, hsa-miR-516a-3p, hsa-miR-516b-3p, hsa-miR-5192, hsa-miR-5193, hsa-miR-5196-5p, hsa-miR-519a-3p, hsa-miR-519b-3p, hsa-miR-519c-3p, hsa-miR-519d-3p, hsa-miR-519e-5p,
hsa-miR-520a-3p, hsa-miR-526b-3p, hsa-miR-539-3p, hsa-miR-539-5p, hsa-miR-544b, hsa-miR-545-5p, hsa-miR-548ae-3p, hsa-miR-548ah-3p, hsa-miR-548ah-5p, hsa-miR-548aj-3p, hsa-miR-548am-3p, hsa-miR-548aq-3p, hsa-miR-548c-3p, hsa-miR-548j-3p, hsa-miR-548u, hsa-miR-548x-3p, hsa-miR-550b-2-5p, hsa-miR-550b-3p, hsa-miR-551b-5p, hsa-miR-5579-5p, hsa-miR-5580-3p, hsa-miR-5583-3p, hsa-miR-5590-3p, hsa-miR-567, hsa-miR-5688,
hsa-miR-569, hsa-miR-5698, hsa-miR-5699-5p, hsa-miR-570-3p, hsa-miR-5739, hsa-miR-574-5p, hsa-miR-582-5p, hsa-miR-590-5p, hsa-miR-595, hsa-miR-599, hsa-miR-606, hsa-miR-6086, hsa-miR-6090, hsa-miR-610, hsa-miR-615-3p, hsa-miR-616-5p, hsa-miR-623, hsa-miR-625-5p, hsa-miR-630, hsa-miR-6499-3p, hsa-miR-651-5p, hsa-miR-6511a-5p, hsa-miR-6513-5p, hsa-miR-6515-5p, hsa-miR-6516-5p,
hsa-miR-653-5p, hsa-miR-655-3p, hsa-miR-659-3p, hsa-miR-665, hsa-miR-6728-3p, hsa-miR-6736-3p, hsa-miR-6745, hsa-miR-6747-5p, hsa-miR-6748-3p, hsa-miR-6751-5p, hsa-miR-6752-5p, hsa-miR-6758-3p, hsa-miR-6758-5p, hsa-miR-6768-3p, hsa-miR-6770-5p, hsa-miR-6777-3p, hsa-miR-6778-5p, hsa-miR-6779-5p, hsa-miR-6780a-5p, hsa-miR-6780b-5p, hsa-miR-6785-5p, hsa-miR-6787-3p, hsa-miR-6788-5p, hsa-miR-6796-3p, hsa-miR-6797-5p,
hsa-miR-6799-5p, hsa-miR-6800-3p, hsa-miR-6803-5p, hsa-miR-6804-5p, hsa-miR-6806-5p, hsa-miR-6807-3p, hsa-miR-6807-5p, hsa-miR-6808-5p, hsa-miR-6814-5p, hsa-miR-6818-5p, hsa-miR-6825-5p, hsa-miR-6829-5p, hsa-miR-6831-5p, hsa-miR-6832-3p, hsa-miR-6832-5p, hsa-miR-6834-3p, hsa-miR-6840-3p, hsa-miR-6842-5p, hsa-miR-6847-5p, hsa-miR-6856-5p, hsa-miR-6867-5p, hsa-miR-6870-5p, hsa-miR-6880-5p, hsa-miR-6883-5p, hsa-miR-6890-3p,
hsa-miR-6893-5p, hsa-miR-6894-5p, hsa-miR-7-1-3p, hsa-miR-7-2-3p, hsa-miR-7-5p, hsa-miR-7106-5p, hsa-miR-7109-5p, hsa-miR-7110-5p, hsa-miR-7111-5p, hsa-miR-7114-5p, hsa-miR-7151-3p, hsa-miR-7152-3p, hsa-miR-7154-3p, hsa-miR-7159-5p, hsa-miR-7161-5p, hsa-miR-7162-3p, hsa-miR-7162-5p, hsa-miR-744-5p, hsa-miR-762, hsa-miR-765, hsa-miR-766-5p, hsa-miR-7844-5p, hsa-miR-7847-3p, hsa-miR-7849-3p, hsa-miR-7977,
hsa-miR-8063, hsa-miR-8066, hsa-miR-8083, hsa-miR-8485, hsa-miR-874-5p, hsa-miR-887-5p, hsa-miR-891b, hsa-miR-892b, hsa-miR-892c-3p, hsa-miR-9-5p, hsa-miR-92a-3p, hsa-miR-92b-3p, hsa-miR-93-3p, hsa-miR-93-5p, hsa-miR-939-5p, hsa-miR-940, hsa-miR-98-5p

microRNA set: blood vessel development (GO:0001568)
